nuclear DNA-directed RNA polymerase complex (GO:0055029)
Danio rerio, FishEnrichr library GO Cellular Component 2018

Set type: genes annotated to a Gene Ontology cellular component

Genes (40):
- crcp (CGRP receptor component)
- polr1h (RNA polymerase I subunit H)
- polr3b (polymerase (RNA) III (DNA directed) polypeptide B)
- polr1b (RNA polymerase I subunit B)
- polr1f (RNA polymerase I subunit F)
- uri1 (URI1 prefoldin like chaperone)
- pola1 (polymerase (DNA directed), alpha 1)
- polr3a (polymerase (RNA) III (DNA directed) polypeptide A)
- zgc:171971 (zgc:171971)
- polr3g (polymerase (RNA) III (DNA directed) polypeptide G)
- polr2c (RNA polymerase II subunit C)
- polr2k (RNA polymerase II, I and III subunit K)
- polr2l (RNA polymerase II, I and III subunit L)
- polr2h (RNA polymerase II, I and III subunit H)
- polr3d (polymerase (RNA) III (DNA directed) polypeptide D)
- polr2i (RNA polymerase II subunit I)
- polr3e (polymerase (RNA) III (DNA directed) polypeptide E)
- polr3h (polymerase (RNA) III (DNA directed) polypeptide H)
- polr3glb (RNA polymerase III subunit GL b)
- ctdp1 (CTD phosphatase 1)
- prim2 (DNA primase subunit 2)
- polr1c (RNA polymerase I and III subunit C)
- polr3c (polymerase (RNA) III (DNA directed) polypeptide C)
- polr2g (RNA polymerase II subunit G)
- polr1a (RNA polymerase I subunit A)
- polr2d (RNA polymerase II subunit D)
- polr3k (polymerase (RNA) III (DNA directed) polypeptide K)
- polr2eb (RNA polymerase II, I and III subunit E, b)
- polr2a (RNA polymerase II subunit A)
- rpap2 (RNA polymerase II associated protein 2)
- pola2 (polymerase (DNA directed), alpha 2)
- polr1e (RNA polymerase I subunit E)
- polr2j (RNA polymerase II subunit J)
- polr2b (RNA polymerase II subunit B)
- prim1 (DNA primase subunit 1)
- polr3gla (RNA polymerase III subunit GL a)
- polr2ea (RNA polymerase II, I and III subunit E, a)
- polr3f (polymerase (RNA) III (DNA directed) polypeptide F)
- polr2f (RNA polymerase II, I and III subunit F)
- polr1d (RNA polymerase I and III subunit D)
